Cell type: Ependymal cells
Species: Homo sapiens
Database: PanglaoDB
Organ: Brain
Germ layer: Ectoderm

Canonical markers (34):
- AK7 (adenylate kinase 7)
- AK8 (adenylate kinase 8)
- ANGPTL2 (angiopoietin like 2)
- AQP1 (aquaporin 1 (Colton blood group))
- AQP4 (aquaporin 4)
- CALML4 (calmodulin like 4)
- CELSR2 (cadherin EGF LAG seven-pass G-type receptor 2)
- CFAP44 (cilia and flagella associated protein 44)
- CIMAP1B (ciliary microtubule associated protein 1B)
- CROCC (ciliary rootlet coiled-coil, rootletin)
- DRC12 (dynein regulatory complex subunit 12 homolog)
- EFNB3 (ephrin B3)
- ENKUR (enkurin, TRPC channel interacting protein)
- FOXJ1 (forkhead box J1)
- GFAP (glial fibrillary acidic protein)
- HDC (histidine decarboxylase)
- HSPA2 (heat shock protein family A (Hsp70) member 2)
- KRT15 (keratin 15)
- MYB (MYB proto-oncogene, transcription factor)
- PCP4L1 (Purkinje cell protein 4 like 1)
- PLTP (phospholipid transfer protein)
- PVALB (parvalbumin)
- RARRES2 (retinoic acid receptor responder 2)
- RFX2 (regulatory factor X2)
- RIIAD1 (regulatory subunit of type II PKA R-subunit domain containing 1)
- S100B (S100 calcium binding protein B)
- SIX3 (SIX homeobox 3)
- SSPOP (SCO-spondin, pseudogene)
- STOML3 (stomatin like 3)
- TM4SF1 (transmembrane 4 L six family member 1)
- TMEM212 (transmembrane protein 212)
- TRIM71 (tripartite motif containing 71)
- USP18 (ubiquitin specific peptidase 18)
- ZMYND10 (zinc finger MYND-type containing 10)

Other markers (22):
- CATIP (ciliogenesis associated TTC17 interacting protein)
- CFAP126 (cilia and flagella associated protein 126)
- CFAP54 (cilia and flagella associated protein 54)
- CFAP65 (cilia and flagella associated protein 65)
- CHEK2 (checkpoint kinase 2)
- CIMAP3 (ciliary microtubule associated protein 3)
- CIMIP2B (ciliary microtubule inner protein 2B)
- CRYGN (crystallin gamma N)
- DNAH12 (dynein axonemal heavy chain 12)
- DRC9 (dynein regulatory complex subunit 9)
- DYNLRB2 (dynein light chain roadblock-type 2)
- FAM216B (family with sequence similarity 216 member B)
- LRRC23 (leucine rich repeat containing 23)
- MEIG1 (meiosis/spermiogenesis associated 1)
- MYO16 (myosin XVI)
- NME9 (NME/NM23 family member 9)
- PLXNB2 (plexin B2)
- RSPH1 (radial spoke head component 1)
- SPEF2 (sperm flagellar and cilia associated 2)
- TEKT1 (tektin 1)
- TEKT4 (tektin 4)
- TMEM107 (transmembrane protein 107)
